Organism: Homo sapiens
Source: Gene Ontology annotations
Aspect: molecular function
Evidence codes: IBA biological aspect of ancestor; IDA direct assay; IEA electronic annotation

Genes annotated directly (1):
- QTGAL: enables, IDA PMID:37992713; IBA; IEA

GO term: tRNA-queuosine(34) galactosyltransferase activity
Catalysis of the reaction: queuosine34 in tRNA + UDP-alpha-D-galactose = H+ + O-5''-beta-D-galactosylqueuosine34 in tRNATyr + UDP. Substrates include tRNA(Tyr) and tRNA(Asp).
Identifier: GO:0141125
Synonyms: tRNA queuosine(34) galactosyltransferase activity
Parent terms: is a UDP-galactosyltransferase activity; is a catalytic activity, acting on a tRNA
